Relations of Homo sapiens USP17L22 in curated interaction databases, through Pathway Commons

USP17L22 interacts with HAS2 (BioGRID) [PMID 28604766].